Organism: Homo sapiens
Source: DrugCentral

Targets (16):
- HTR1A (5-hydroxytryptamine receptor 1A): pKd 5.3; gpcr
- HTR2A (5-hydroxytryptamine receptor 2A): antagonist; mechanism of action; pKi 7.16; gpcr
- HTR3A (5-hydroxytryptamine receptor 3A): pKi 5.54; ion channel
- ADRA1A (adrenoceptor alpha 1A): pIC50 5.5; gpcr
- HTR2C (5-hydroxytryptamine receptor 2C): antagonist; mechanism of action; pKi 7.41; gpcr
- ADRA2B (adrenoceptor alpha 2B): antagonist; pIC50 6.65; gpcr
- ADRA2C (adrenoceptor alpha 2C): antagonist; pKi 7.74; gpcr
- CHRM2 (cholinergic receptor muscarinic 2): gpcr
- DRD1 (dopamine receptor D1): pKi 5.38; gpcr
- DRD2 (dopamine receptor D2): pKi 5.263; gpcr
- CHRM1 (cholinergic receptor muscarinic 1): gpcr
- HRH1 (histamine receptor H1): pKi 8.796; gpcr
- ADRA2A (adrenoceptor alpha 2A): antagonist; pKi 7.7; gpcr
- HTR7 (5-hydroxytryptamine receptor 7): pKi 6.58; gpcr
- SLC6A2 (solute carrier family 6 member 2): pKi 5.337; transporter
- DRD3 (dopamine receptor D3): pKi 5.24; gpcr

Compound: mirtazapine
